# HT29_LARGE_INTESTINE

Organism: Homo sapiens
Source: Harmonizome dataset CCLE Cell Line Proteomics
Set type: cell line
Association: gene-cell line associations by differential expression of genes across cell lines
Measurement: protein expression by mass spectrometry

Colon Adenocarcinoma cell line (Cancer Cell Line Encyclopedia)

Genes (293):
IKZF5, FABP7, P4HTM, SLC38A7, SC5D, ZNF771, RNF121, BLVRA, KDM2B, PRKD3, CUL9, CCDC8, SYNE3, TRPC1, CLASP1, RAB11FIP2, CERS4, METAP1D, GNAS, CES1, LTBP2, PRKAR1B, PNKD, HABP4, AP4M1,
SOX13, MAGEB2, OVCA2, NEFL, CBS, ZBTB35, UNC13B, FYB1, IGSF8, GAK, SNX4, SVBP, RIN2, ABL1, POR, SLC25A44, KDM5B, CDIPT, GINS1, GGNBP2, ATG13, SF3A1, NTHL1, FBRSL1, CALD1,
CSNK1D, EPG5, CEP250, SRGAP1, CORO1C, STAT5B, EIF3B, NUP42, MDK, ZBTB1, CDPF1, TRMT1L, UBE2O, RAB11FIP5, DLAT, PURB, PSMB7, ITGB3, CSDE1, MRPL1, ESYT1, TERF1, NCAPD2, TMUB1, CRIM1,
CHURC1, PARS2, SCARB1, ARL8A, NDUFA12, SLC25A35, KRT1, PDE8A, VWA1, PCGF1, CPNE8, PLIN4, HSPB8, CDK11A, PHF6, ZYX, ZBED4, PRKCSH, STX4, STX12, TRAF3, RPLP1, MBNL1, CLIC4, EPB41L4B,
FADD, SIRT3, CPPED1, PNN, NKRF, PARN, CDK4, RPS8, TTC7A, ANXA6, FH, FSD1, UQCC3, SHROOM2, TOP2B, CADM4, MLPH, REL, IFIT1, SERPINH1, TEX30, STAM, PSMB6, OXCT1, GART,
TRIM65, ARAF, FNTB, SMDT1, TFAP2B, PEX19, SUDS3, SLC35A3, PTMA, NIN, INTS13, ZFYVE9, SRF, BPGM, MB21D2, ERI1, LARP1B, MTCO2P12, ELF1, POGK, TNNI3K, APOC1, B2M, DCP2, CDH4,
UBE2Z, PRDX2, SLC25A24, IK, PEX7, MZB1, YLPM1, HMBS, PDE4DIP, EPC2, NFATC2, TRIQK, LAMP2, DTWD1, REEP3, NECTIN3, POLE2, MAP4K4, FBXO11, CENPF, ECSIT, B3GNT2, DIS3L, PANX2, ADIPOR1,
PPIA, HSPBAP1, TFAP2C, GNG7, HMGB2, DNAJB14, CCDC88A, MBL2, SYT1, ATP6V1B2, TSPAN13, SMURF2, OSBP, VBP1, MME, ADAT1, EIF2S3, LMAN2, SNX21, IGF2BP3, IL6ST, SCAF4, MED21, RBMX, TMOD2,
CNPY4, HKDC1, FN3K, CDKAL1, PON3, EMB, TIMM22, UBE2Q1, ZDHHC2, CNST, TTN, TOMM40L, MTMR6, CCM2, SMYD5, KRT81, CASP7, POLR2M, BRCA2, SAP30BP, NAPA, KCTD21, PDPR, SPG11, CAPZA2,
MRPS7, SH3KBP1, HADHB, NOMO1, CAPZA1, VPS4B, USP4, AASS, KDSR, NDUFB9, COMMD2, SUB1, TOR1AIP2, FBLN1, LAPTM4B, APOBEC3B, GCC1, TLE3, IPO7, CXorf38, TECPR2, LSM14B, SPANXB1, ULBP2, PACSIN1,
TCEAL5, CHKA, LZTS3, PFDN5, BASP1, MCTP2, ARL6IP5, SLCO4A1, MID1IP1, FERMT2, ARID4A, ERCC4, GBP3, CTIF, COPE, SLC39A8, CUL2, HLA-DRB1, TIMM10, C1GALT1, SNX14, AKAP8L, SDR39U1, RIPK4, CPSF3,
C12orf57, CSRP2, GAP43, METTL14, NECTIN4, SRR, QRSL1, FZR1, MSRA, COL6A2, WDR3, UCHL5, PPM1F, SKIC8, DERL2, WRAP53, GIPC1, KIFC1

Link: https://depmap.org/portal/cell_line/HT29_LARGE_INTESTINE
